GO0001875 lipopolysaccharide receptor activity
Mus musculus, miEAA, miRWalk GO mature

microRNAs (4):
mmu-let-7e, mmu-let-7e-5p, mmu-miR-124-3p, mmu-miR-425-5p
